GO term: regulation of membrane repolarization
Species: Homo sapiens
Database: Gene Ontology annotations
Description: Any process that modulates the establishment or extent of a membrane potential in the polarizing direction towards the resting potential, usually from positive to negative.
Identifier: GO:0060306
Parent terms: is a regulation of membrane potential; is a regulation of biological process
Regulates: regulates membrane repolarization
Child terms with annotated genes: regulation of membrane repolarization during action potential (13); regulation of cardiac muscle cell membrane repolarization (29)
Aspect: biological process
Evidence codes: IBA biological aspect of ancestor; IDA direct assay; IEA electronic annotation; IMP mutant phenotype; ISS sequence or structural similarity

Genes annotated directly (15):
- MIR30D (microRNA 30d): acts upstream of, IDA (occurs in regular atrial cardiac myocyte) PMID:27180889
- KCNE2 (potassium voltage-gated channel subfamily E regulatory subunit 2): involved in, IDA PMID:10219239
- AKAP7 (A-kinase anchoring protein 7): involved in, IDA PMID:11299204
- ADCY10 (adenylate cyclase 10): involved in, IEA
- MIR29B1 (microRNA 29b-1): acts upstream of, IDA (occurs in smooth muscle cell of the pulmonary artery) PMID:31553627
- NEDD4L (NEDD4 like E3 ubiquitin protein ligase): involved in, IDA PMID:21463633
- KCNE5 (potassium voltage-gated channel subfamily E regulatory subunit 5): involved in, IDA PMID:21493962
- KCNJ2 (potassium inwardly rectifying channel subfamily J member 2): involved in, IDA PMID:11371347
- AKAP6 (A-kinase anchoring protein 6): involved in, IDA PMID:11299204; IBA
- AKAP9 (A-kinase anchoring protein 9): involved in, IMP PMID:16002409
- KCNH2 (potassium voltage-gated channel subfamily H member 2): involved in, IDA PMID:21463633; IDA PMID:7736582
- YWHAE (tyrosine 3-monooxygenase/tryptophan 5-monooxygenase activation protein epsilon): involved in, IDA PMID:11953308
- CASQ2 (calsequestrin 2): involved in, IEA; ISS PMID:21063088
- KCNQ1 (potassium voltage-gated channel subfamily Q member 1): involved in, IDA PMID:11299204; IMP (occurs in cardiac muscle cell) PMID:8900283
- KCNIP2 (potassium voltage-gated channel interacting protein 2): involved in, IDA PMID:21493962

Further genes annotated to more specific terms (25):
NPPA, SNTA1, KCNE3, SCN5A, MIR1-1, FLNA, SCN4B, NOS1, RNF207, SPTBN4, MIR133A1, CACNA2D1, NOS1AP, KCNE1, CACNB3, KCNA5, MIR328, CAV1, CACNA1D, KCNE4, CAV3, KCNH6, ANK2, GJA5, SCN1B
